# prostate adenocarcinoma cell

Organism: Homo sapiens
Source: Harmonizome dataset TISSUES Curated Tissue Protein Expression Evidence Scores
Set type: tissue
Association: protein-tissue associations by integrating evidence from manual literature curation
Measurement: association by literature curation

Genes (9):
ARL5B, C1orf116, KPNA7, MAP4, NRP1, NUBPL, RPL28, UBA3, ZNF519
